Gene set: endodermal cell differentiation
Species: Danio rerio
Database: FishEnrichr library Phenotype GeneRIF
Set type: genes linked to the term through PubMed papers that mention both

Genes (16):
- cnr1 (cannabinoid receptor 1)
- cnr2 (cannabinoid receptor 2)
- edn1 (endothelin 1)
- egr1 (early growth response 1)
- fgfr1a (fibroblast growth factor receptor 1a)
- fgfr2 (fibroblast growth factor receptor 2)
- fn1a (fibronectin 1a)
- grhl3 (grainyhead like transcription factor 3)
- map9 (microtubule-associated protein 9)
- mnx1 (motor neuron and pancreas homeobox 1)
- pax6a (paired box 6a)
- prex1 (phosphatidylinositol-3,4,5-trisphosphate-dependent Rac exchange factor 1)
- rac1a (Rac family small GTPase 1a)
- runx3 (RUNX family transcription factor 3)
- smyd2a (SET and MYND domain containing 2a)
- sox9b (SRY-box transcription factor 9b)
